# thin apical ectodermal ridge

Organism: Mus musculus
Source: Mouse Genome Informatics, Mammalian Phenotype annotations of single-gene genotypes

decrease in the thickness of the multilayered ectodermal region at the tip of a limb bud necessary for the proper development of the underlying mesenchyme

Genes whose perturbation gives this phenotype (3):
- Gas1 (growth arrest specific 1): Gas1<tm1Fan>/Gas1<tm1Fan> PMID:12399319
- En1 (engrailed 1): En1<tm1Alj>/En1<tm1Alj> PMID:8684466
- Tbx3 (T-box 3): Tbx3<tm1Pa>/Tbx3<tm1Pa> PMID:12668638

Identifier: MP:0001679
Synonyms: thin AER
Parent terms: is a abnormal apical ectodermal ridge morphology
